lncRNA binding
Gallus gallus, Gene Ontology annotations

Binding to a long noncoding RNA (lncRNA).

Identifier: GO:0106222
Synonyms: long noncoding RNA binding
Parent terms: is a RNA binding
Aspect: molecular function
Evidence codes: IEA electronic annotation

Genes annotated directly: enables, IEA (19):
HSPA8 KDM1A DNMT3A SUZ12 HNRNPU ATP2A2 WDR82 CTBP1 PDIA3 RBM33 DDX17 A0A8V0YHD2 STAT3 DNMT1 YY2 PPME1 BRD3 CSDE1 PCBP2
